Organism: Homo sapiens
Source: miEAA, NPInter mature

microRNAs (13):
- hsa-miR-152-3p
- hsa-miR-15b-5p
- hsa-miR-16-1-3p
- hsa-miR-184
- hsa-miR-193b-3p
- hsa-miR-195-3p
- hsa-miR-199a-5p
- hsa-miR-199b-5p
- hsa-miR-3129-5p
- hsa-miR-424-5p
- hsa-miR-497-3p
- hsa-miR-503-3p
- hsa-miR-744-3p

microRNA set: CHFR
